Organism: Homo sapiens
Source: Harmonizome

PKD1L1, PKD2 (detection of nodal flow; The series of events by which an endogenous stimulus is received by a cilium on a cell and converted to a molecular signal contributing to left/right asymmetry. (Gene Ontology, GO_0003127))
FGF10 (lung pattern specification process; Any developmental process that results in the creation of defined areas or spaces within the lung, to which cells respond and eventually are instructed to differentiate. (Gene Ontology, GO_0060432))
ASPNAT, DRD2, DRD4, RAB3B (positive regulation of neurotransmitter uptake; Any process that activates or increases the frequency, rate or extent of the directed movement of a neurotransmitter into a neuron or glial cell. (Gene Ontology, GO_0051582))
SLC38A3, SLC38A7 (asparagine transport; The directed movement of asparagine, alpha-aminosuccinamic acid, into, out of or within a cell, or between cells, by means of some agent such as a transporter or pore. (Gene Ontology, GO_0006867))
NUDT18 (deoxyribonucleoside diphosphate catabolic process; The chemical reactions and pathways resulting in the breakdown of a deoxyribonucleoside diphosphate, a compound consisting of a nucleobase linked to a deoxyribose sugar esterified with diphosphate on the sugar. (Gene Ontology, GO_0009192))
ACSBG1 (ovarian follicle atresia; A periodic process in which immature ovarian follicles degenerate and are subsequently re-absorbed. (Gene Ontology, GO_0001552))
GPR149 (negative regulation of ovulation; Any process that stops, prevents, or reduces the frequency, rate or extent of ovulation, the release of a mature ovum/oocyte from an ovary. (Gene Ontology, GO_0060280))
MOCS3 (trna wobble position uridine thiolation; The process in which a uridine residue at position 34 in the anticodon of a tRNA is post-transcriptionally thiolated at the C2 position. This process involves transfer of a sulfur from cysteine to position C2 by several steps. (Gene Ontology, GO_0002143))
SNX3 (intralumenal vesicle formation; The evagination of the endosome membrane, resulting in the formation of a vesicle. (Gene Ontology, GO_0070676))
PRLR, STAT5A, STAT5B (prolactin signaling pathway; A series of molecular signals initiated by the binding of the peptide hormone prolactin to a receptor on the surface of a cell, and ending with regulation of a downstream cellular process, e.g. transcription. (Gene Ontology, GO_0038161))
PRKN, PARK7, SNCA (dopamine uptake; The directed movement of dopamine into a cell. (Gene Ontology, GO_0090494))
CD34 (kidney interstitial fibroblast differentiation; The process in which relatively unspecialized cells acquire specialized structural and/or functional features that characterize the interstitial fibroblast of the kidney as it progresses from its formation to the mature state. (Gene Ontology, GO_0072071))
TLR1, TLR2, TLR6 (detection of bacterial lipopeptide; The series of events in which a bacterial lipopeptide stimulus is received by a cell and converted into a molecular signal. (Gene Ontology, GO_0070340))
SLC25A33 (mitochondrial pyrimidine nucleotide import; The directed movement of a pyrimidine nucleotide across the mitochondrial outer membrane into the mitochondria. (Gene Ontology, GO_1990519))
DUSP11, RNGTT (polynucleotide 5' dephosphorylation; The process of removing one or more phosphate groups from the 5' end of a polynucleotide. (Gene Ontology, GO_0098507))
ADAM8, CCL24, CD300A, IL4, PTGER4 (regulation of eosinophil migration; Any process that modulates the frequency, rate or extent of eosinophil migration. (Gene Ontology, GO_2000416))
BMP4, HOXA3, TBX3 (specification of organ position; The regionalization process in which information that determines the correct position at which organ primordia are formed is generated and perceived resulting in correct positioning of the new organ. (Gene Ontology, GO_0010159))
FGF10 (lung proximal/distal axis specification; The establishment, maintenance and elaboration of the proximal/distal axis of the lung. The proximal/distal axis of the lung is defined by a line that runs from the trachea to the alveoli. (Gene Ontology, GO_0061115))
MFSD2A, MXRA8 (establishment of blood-brain barrier; Establishment of the barrier between the blood and the brain. The cells in the brain are packed tightly together preventing the passage of most molecules from the blood into the brain. Only lipid soluble molecules or those that are actively transported can pass through the blood-brain barrier. (Gene Ontology, GO_0060856))
GAS6 (cellular response to vitamin k; Any process that results in a change in state or activity of a cell (in terms of movement, secretion, enzyme production, gene expression, etc.) as a result of a vitamin K stimulus. (Gene Ontology, GO_0071307))
GNPDA1 (glucosamine catabolic process; The chemical reactions and pathways resulting in the breakdown of glucosamine (2-amino-2-deoxyglucopyranose), an aminodeoxysugar that occurs in combined form in chitin. (Gene Ontology, GO_0006043))
EHD1, EHD2, RAB11B, SORL1 (regulation of endocytic recycling; Any process that modulates the frequency, rate or extent of endocytic recycling. (Gene Ontology, GO_2001135))
IPO11, IPO5, KPNB1, RPL23 (ribosomal protein import into nucleus; The directed movement of a ribosomal protein from the cytoplasm into the nucleus, across the nuclear membrane. (Gene Ontology, GO_0006610))
ACVR2A, BAX, BCL2L2, FSHB (sertoli cell proliferation; The multiplication or reproduction of Sertoli cells, resulting in the expansion of the Sertoli cell population. A Sertoli cell is a supporting cell projecting inward from the basement membrane of seminiferous tubules. (Gene Ontology, GO_0060011))
CYP11A1, FOXL2 (granulosa cell differentiation; The process in which a relatively unspecialized cell acquires the specialized features of a granulosa cell, a supporting cell for the developing female gamete in the ovary of mammals. (Gene Ontology, GO_0060014))
NUP205, NUP98 (protein import into nucleus, docking; A protein complex assembly process that contributes to protein import into the nucleus, and that results in the association of a cargo protein, a carrier protein such as an importin alpha/beta heterodimer, and a nucleoporin located at the periphery of the nuclear pore complex. (Gene Ontology, GO_0000059))
NODAL (floor plate morphogenesis; The process in which the anatomical structure of the floor plate is generated and organized. (Gene Ontology, GO_0033505))
MAP6D1 (n-terminal peptidyl-l-cysteine n-palmitoylation; The covalent attachment of a palmitoyl group to a nitrogen (N) atom in an N-terminal cysteine residue to form N-palmitoyl-L-cysteine. (Gene Ontology, GO_0018009))
CLIP3, GOLGA7, ZDHHC21, ZDHHC7, ZDHHC9 (peptidyl-l-cysteine s-palmitoylation; The covalent attachment of a palmitoyl group to a sulfur (S) atom within a cysteine residue to form peptidyl-S-palmitoyl-L-cysteine. (Gene Ontology, GO_0018230))
A1CF, APOBEC1 (cytidine to uridine editing; The conversion of a cytosine residue to uridine in an RNA molecule by deamination. (Gene Ontology, GO_0016554))

Collection: GO Biological Process Annotations 2015
